disease of anatomical entity
Homo sapiens, Alliance of Genome Resources disease annotations

A disease that manifests in a defined anatomical structure.

Identifier: DOID:7
Parent terms: is a disease
Child terms with annotated genes: thoracic disease (2548); cardiovascular system disease (2558); reproductive system disease (1232); integumentary system disease (1346); musculoskeletal system disease (2776); endocrine system disease (2605); immune system disease (1708); hematopoietic system disease (940); gastrointestinal system disease (2445); nervous system disease (6283); Skin and Connective Tissue Diseases (2516); Immune & Inflammatory Diseases (2072); Hemic and Lymphatic Diseases (1216); Urogenital Diseases (2279)
Further genes annotated only to more specific terms: 8290
Evidence codes: IAGP association of genotype and phenotype; IDA direct assay; IEA electronic annotation; IEP expression pattern; IMP mutant phenotype

Associated genes (105):
- A2M (alpha-2-macroglobulin): marker via orthology, IEA based on A2m (Rno)
- ACSL3 (acyl-CoA synthetase long chain family member 3): marker via orthology, IEA based on Acsl3 (Rno)
- ACSL4 (acyl-CoA synthetase long chain family member 4): marker via orthology, IEA based on Acsl4 (Rno)
- ACSL6 (acyl-CoA synthetase long chain family member 6): marker via orthology, IEA based on Acsl6 (Rno)
- ACSS2 (acyl-CoA synthetase short chain family member 2): marker, IEP PMID:25533197
- ADORA1 (adenosine A1 receptor): implicated via orthology, IEA based on Adora1 (Rno)
- AGER (advanced glycosylation end-product specific receptor): marker, IEP PMID:21906738
- AGTR2 (angiotensin II receptor type 2): implicated, IAGP PMID:15470205; IAGP PMID:16133060
- AIF1 (allograft inflammatory factor 1): marker via orthology, IEA based on Aif1 (Rno)
- AKAP12 (A-kinase anchoring protein 12): marker via orthology, IEA based on Akap12 (Rno)
- ALOX5 (arachidonate 5-lipoxygenase): implicated via orthology, IEA based on Alox5 (Rno)
- ALOX5AP (arachidonate 5-lipoxygenase activating protein): implicated via orthology, IEA based on Alox5ap (Rno)
- AMBP (alpha-1-microglobulin/bikunin precursor): marker, IEP PMID:17765145
- ANXA1 (annexin A1): marker via orthology, IEA based on Anxa1 (Rno)
- APOA4 (apolipoprotein A4): marker via orthology, IEA based on Apoa4 (Rno)
- BDKRB2 (bradykinin receptor B2): implicated via orthology, IEA based on Bdkrb2 (Rno)
- BDNF (brain derived neurotrophic factor): marker via orthology, IEA based on Bdnf (Rno)
- CABS1 (calcium binding protein, spermatid associated 1): implicated, IDA PMID:25632019
- CALCA (calcitonin related polypeptide alpha): marker via orthology, IEA based on Calca (Rno)
- CAMK2A (calcium/calmodulin dependent protein kinase II alpha): marker via orthology, IEA based on Camk2a (Rno)
- CCL2 (C-C motif chemokine ligand 2): marker via orthology, IEA based on Ccl2 (Rno)
- CCL5 (C-C motif chemokine ligand 5): marker via orthology, IEA based on Ccl5 (Rno)
- CCR5 (C-C motif chemokine receptor 5): marker via orthology, IEA based on Ccr5 (Rno)
- CDK5 (cyclin dependent kinase 5): implicated via orthology, IEA based on Cdk5 (Rno)
- CEBPB (CCAAT enhancer binding protein beta): marker, IEP PMID:10370372
- CRP (C-reactive protein): marker via orthology, IEA based on Crp (Rno)
- CTLA4 (cytotoxic T-lymphocyte associated protein 4): marker, IEP PMID:21072213
- CX3CR1 (C-X3-C motif chemokine receptor 1): marker via orthology, IEA based on Cx3cr1 (Rno)
- CXCL1 (C-X-C motif chemokine ligand 1): marker via orthology, IEA based on Cxcl1 (Rno), Cxcl3 (Rno) | implicated via orthology, IEA based on Cxcl1 (Rno)
- CXCL2 (C-X-C motif chemokine ligand 2): implicated via orthology, IEA based on Cxcl1 (Rno) | marker via orthology, IEA based on Cxcl1 (Rno), Cxcl3 (Rno)
- CXCL3 (C-X-C motif chemokine ligand 3): implicated via orthology, IEA based on Cxcl1 (Rno) | marker via orthology, IEA based on Cxcl1 (Rno), Cxcl3 (Rno)
- CXCR2 (C-X-C motif chemokine receptor 2): implicated via orthology, IEA based on Cxcr2 (Rno)
- CYP1A1 (cytochrome P450 family 1 subfamily A member 1): marker via orthology, IEA based on Cyp1a1 (Rno)
- CYP3A4 (cytochrome P450 family 3 subfamily A member 4): marker, IEP PMID:17576808
- CYP3A43 (cytochrome P450 family 3 subfamily A member 43): marker via orthology, IEA based on Cyp3a23-3a1 (Rno)
- CYP3A5 (cytochrome P450 family 3 subfamily A member 5): marker via orthology, IEA based on Cyp3a23-3a1 (Rno)
- CYSLTR1 (cysteinyl leukotriene receptor 1): implicated, IMP PMID:12487226
- EGFR (epidermal growth factor receptor): implicated via orthology, IEA based on Egfr (Rno)
- F11R (F11 receptor): marker via orthology, IEA based on F11r (Rno)
- F3 (coagulation factor III, tissue factor): marker via orthology, IEA based on F3 (Rno)
- FGF2 (fibroblast growth factor 2): marker via orthology, IEA based on Fgf2 (Rno)
- FGG (fibrinogen gamma chain): marker via orthology, IEA based on Fgg (Rno)
- HOXA13 (homeobox A13): implicated, IAGP PMID:9020844
- HP (haptoglobin): marker via orthology, IEA based on Hp (Rno)
- HPR (haptoglobin-related protein): marker via orthology, IEA based on Hp (Rno)
- ICAM1 (intercellular adhesion molecule 1): implicated via orthology, IEA based on Icam1 (Rno)
- IL10 (interleukin 10): marker via orthology, IEA based on Il10 (Rno) | marker, IEP PMID:26802082
- IL15 (interleukin 15): marker via orthology, IEA based on Il15 (Rno)
- IL1A (interleukin 1 alpha): implicated, IDA PMID:2636224
- IL1B (interleukin 1 beta): marker via orthology, IEA based on Il1b (Rno)
- IL1RN (interleukin 1 receptor antagonist): marker via orthology, IEA based on Il1rn (Rno)
- IL6 (interleukin 6): implicated via orthology, IEA based on Il6 (Rno)
- IRF6 (interferon regulatory factor 6): implicated, IAGP PMID:12219090
- KCNK2 (potassium two pore domain channel subfamily K member 2): marker via orthology, IEA based on Kcnk2 (Rno)
- KLK1 (kallikrein 1): implicated via orthology, IEA based on Klk1 (Rno)
- KLK2 (kallikrein related peptidase 2): implicated via orthology, IEA based on Klk1 (Rno)
- KLK3 (kallikrein related peptidase 3): implicated via orthology, IEA based on Klk1 (Rno)
- LST1 (leukocyte specific transcript 1): marker, IEP PMID:16362817
- MIF (macrophage migration inhibitory factor): implicated via orthology, IEA based on Mif (Rno)
- MKI67 (marker of proliferation Ki-67): marker, IEP PMID:21536322
- MTOR (mechanistic target of rapamycin kinase): implicated via orthology, IEA based on Mtor (Rno)
- MUC2 (mucin 2, oligomeric mucus/gel-forming): marker via orthology, IEA based on Muc2 (Rno)
- NGF (nerve growth factor): marker via orthology, IEA based on Ngf (Rno)
- NPFF (neuropeptide FF-amide peptide precursor): marker via orthology, IEA based on Npff (Rno)
- NPY5R (neuropeptide Y receptor Y5): implicated via orthology, IEA based on Npy5r (Rno)
- NTRK2 (neurotrophic receptor tyrosine kinase 2): marker via orthology, IEA based on Ntrk2 (Rno)
- OPRM1 (opioid receptor mu 1): marker via orthology, IEA based on Oprm1 (Rno)
- PAX4 (paired box 4): implicated via orthology, IEA based on vab-3 (Cel)
- PAX6 (paired box 6): implicated via orthology, IEA based on vab-3 (Cel)
- PCSK1 (proprotein convertase subtilisin/kexin type 1): marker via orthology, IEA based on Pcsk1 (Rno)
- PCSK2 (proprotein convertase subtilisin/kexin type 2): marker via orthology, IEA based on Pcsk2 (Rno)
- PDE5A (phosphodiesterase 5A): implicated via orthology, IEA based on Pde5a (Rno)
- PDGFB (platelet derived growth factor subunit B): marker, IEP PMID:11780721
- PDPN (podoplanin): marker via orthology, IEA based on Pdpn (Rno)
- PGF (placental growth factor): marker, IEP PMID:17157858 | implicated, IDA PMID:19356732
- PIK3CG (phosphatidylinositol-4,5-bisphosphate 3-kinase catalytic subunit gamma): implicated via orthology, IEA based on Pik3cg (Rno)
- PLA2G4A (phospholipase A2 group IVA): implicated via orthology, IEA based on Pla2g4a (Rno)
- PLA2G7 (phospholipase A2 group VII): marker, IEP PMID:19886071
- PLAU (plasminogen activator, urokinase): marker, IEP PMID:20646237
- POMC (proopiomelanocortin): marker via orthology, IEA based on Pomc (Rno) | marker, IEP PMID:21378282
- PPARG (peroxisome proliferator activated receptor gamma): implicated via orthology, IEA based on Pparg (Rno)
- PTGER4 (prostaglandin E receptor 4): implicated via orthology, IEA based on Ptger4 (Rno)
- PTGES (prostaglandin E synthase): marker via orthology, IEA based on Ptges (Rno)
- PTGS2 (prostaglandin-endoperoxide synthase 2): implicated via orthology, IEA based on Ptgs2 (Rno)
- S100A8 (S100 calcium binding protein A8): marker via orthology, IEA based on S100a8 (Rno)
- S100B (S100 calcium binding protein B): marker, IEP PMID:21034449
- SDC1 (syndecan 1): implicated via orthology, IEA based on Sdc1 (Rno) | implicated, IMP PMID:14704229
- SERPINC1 (serpin family C member 1): implicated, IDA PMID:16095456 | marker via orthology, IEA based on Serpinc1 (Rno)
- SERPINF1 (serpin family F member 1): implicated, IMP PMID:18322021
- SERPING1 (serpin family G member 1): implicated, IDA PMID:27153875
- SPINK1 (serine peptidase inhibitor Kazal type 1): marker via orthology, IEA based on Spink1 (Rno)
- TAC1 (tachykinin precursor 1): marker via orthology, IEA based on Tac1 (Rno)
- TACR1 (tachykinin receptor 1): implicated via orthology, IEA based on Tacr1 (Rno)
- TACR3 (tachykinin receptor 3): marker via orthology, IEA based on Tacr3 (Rno)
- TFAM (transcription factor A, mitochondrial): implicated via orthology, IEA based on Tfam (Rno)
- THBD (thrombomodulin): implicated, IDA PMID:24004409
- TLR2 (toll like receptor 2): implicated via orthology, IEA based on Tlr2 (Rno) | marker, IEP PMID:25048443
- TLR6 (toll like receptor 6): implicated via orthology, IEA based on Tlr6 (Rno)
- TNF (tumor necrosis factor): marker via orthology, IEA based on Tnf (Rno)
- TNFAIP6 (TNF alpha induced protein 6): implicated, IMP PMID:21837654
- TNFRSF11A (TNF receptor superfamily member 11a): marker, IEP PMID:18248671
- TNFRSF1B (TNF receptor superfamily member 1B): implicated, IMP PMID:21081778
- TRPV1 (transient receptor potential cation channel subfamily V member 1): marker via orthology, IEA based on Trpv1 (Rno)
- VDR (vitamin D receptor): implicated, IMP PMID:20008294
- WNT4 (Wnt family member 4): implicated, IAGP PMID:15317892
